L-aspartate catabolic process
Schizosaccharomyces pombe, Gene Ontology annotations

The chemical reactions and pathways resulting in the breakdown of L-aspartate.

Identifier: GO:0006533
Synonyms: aspartate breakdown; aspartate catabolism; aspartate degradation
Parent terms: is a aspartate metabolic process; is a amino acid catabolic process; is a dicarboxylic acid catabolic process; is a proteinogenic amino acid catabolic process
Aspect: biological process
Evidence codes: IBA biological aspect of ancestor

Genes annotated directly (1):
- maa1 (aspartate aminotransferase Maa1): involved in, IBA
